Organism: Homo sapiens
Source: miEAA, NPInter mature

microRNAs (1):
hsa-miR-324-3p

microRNA set: ZNF23
